ZBTB5 (zinc finger and BTB domain containing 5)
Homo sapiens, ChEA3 tissue library, all tissues

Content: genes co-expressed with the factor in samples of this tissue

Co-expressed genes (300):
STX19, CCDC186, KANSL2, CDC50B, AOC2, CHST3, ZNF436, CFTR, TENT2, YRDCP1, KDM3A, ERP27, SFT2D3, ADPRM, PCGF3, DCAF7, NUP153, UBR5, CHD4, TRIP12, PDC, SFPQ, RSAD1, PRRC2B, PHF12,
PFN1P2, MATCAP1, USP24, TET3, ALKAL2, RPL7A, ZNF609, SPG7, RP11-232D9.1, SLC17A4, ABBA01000934.1, TCF20, POM121, CICP3, DDB1, NSD2, ARIH1, BRD2, CSNK1D, RP11-114M5.1, UBR4, RALGAPB, WASH5P, BAZ2A, ASXL1,
TICRR, TRAF4, OSBP, SMARCD1, EEF1G, TMTC4, DMXL1, NEMP1, CKAP5, MAP4K4, POM121C, XPOT, SAGE1, CNOT6, SREBF2, AFDN, CPSF7, RECQL4, TRIM52, EP400, PPIL2, KLHDC9, KDM3B, PPP1R10, PRPF8,
CCAR2, GGA3, GCN1, ZNF664, AL590762.11, NEU3, DDX17, WDR82, GRK3, ZC3H12C, GPR107, AP2B1, RP3-334F4.2, SF3B3, ZKSCAN8, KIF5B, NOM1, PIKFYVE, ZNF324, RBM15B, DIDO1, ATF4, TENT4A, PMS2CL, CNOT1,
RP11-536L3.4, ANKRD52, HASPIN, HUWE1, PRP4K, UBFD1, CSRNP2, ILF3, SMARCA4, ZNF692, PRRC2A, USP19, SPAG5, ZNF629, DNAJC21, DDX42, TNRC6A, HNRNPL, RABL6, TRRAP, PPRC1, DGCR8, NUP214, ZNF408, AFF4,
XPO1, DOT1L, IGSF3, PLAGL2, SRRM2, PRSS33, PANK3, MAP3K12, RP11-472B18.1, PRKAB2, FZR1, ATXN2L, WFIKKN1, PRAME, SNRNP200, HCFC1, TRAF3, AC004980.7, HNRNPUL2, RBBP6, CTB-60B18.10, TOP2B, MATR3, DNASE1L2, PTOV1,
MTA2, QSOX2, TIMM44, MEX3A, ARC, TOP1, TGIF2, TAS1R3, NUP35, ZNF646, TASOR2, KHDRBS1, NPEPPS, MSLNL, GATAD2B, CUL7, SOCS7, POGK, CDCA2, SSRP1, KMT2B, RBM15, FSCN2, KDM1A, SF1,
RNF225, KDM5C, FAM168B, TNPO2, TIGD5, RIF1, IL11RA, ZBTB12, ATXN1L, NUP205, NUFIP2, EIF4G2, RC3H2, TOPBP1, PIGH, RNF169, RBM12, UBQLN1, CABLES2, ARL5B, FUS, CMTR1, ENTPD7, POLR3D, SLC4A4,
BRICD5, CPSF4L, GOLGA6L4, PRKAR2A, BAG6, PPP1R15B, AC008264.4, SETD1A, PDCD2, TCF3, KIFC1, SMARCC1, EEF2, XPO5, CYS1, GTF2I, DYNC1H1, GSE1, CTU2, MEPCE, PTBP1, HNRNPA3, ZMYM4, BRAFP1, KPNB1,
TSSK5P, SUGP2, DYRK1A, MDC1, TTLL4, LDB1, RASA1, CBX1, YTHDF1, MED13, EP300, ZMYM3, SOHLH2, UBAP2L, ROBO1, DHX9, ZNF300, SPP1, RCOR1, HIRA, RANBP9, RPL4, TOMM20, TRIM44, RP11-63K6.1,
MED13L, ZNF446, ZNF276, MCM3AP, ICE1, BRPF1, FBXO10, MAGEB2, MKI67, ZNF740, GRIN2D, CTD-2525I3.8, GTF2H4, ACIN1, GLIS2, HDGF, ANXA4, ZBTB39, CEP85, HNRNPUL1, MAML1, NSD1, ARID1A, SP1, MEX3C,
PBX2, UBA2, BRPF3, POLR2A, DONSON, CEP131, CHD6, DPYSL3, CUL9, QSER1, MIDN, RPRD1B, CELF5, RP11-106M3.5, MZF1, KIF2C, MARCKSL1, PHF13, PRPF19, ZBTB14, UBTD2, MAL2, DHCR7, RNF215, SLC9A5
